Gene list: asynchronous muscle
Species: Homo sapiens
Database: Harmonizome dataset TISSUES Text-mining Tissue Protein Expression Evidence Scores
Description: Asynchronous muscle is that type of muscle which, when turned on by neural input and resulting muscle action potentials, can contract in an oscillatory manner if attached to an appropriate, resonant load such as is offered in life by an insects wings and thorax. The frequency of the oscillatory contractions is different from, and typically much higher than, that of the activating neuronal impulses. Asynchronous muscle is so-named because during oscillation there is no direct correspondence between individual muscle contractions and muscle action potentials, which contrasts with synchronous muscle in which there is a 1:1 correspondence between muscle contractions and muscle action potentials or bursts of action potentials. Asynchronous muscle is only known to occur in insects. The muscles that power flight in dipteran flies, beetles, many of the true bugs and in some, but perhaps not all, bees and wasps are asynchronous muscles, as are the singing muscles of some cicadas. (BRENDA Tissue and Enzyme Source Ontology, BTO_0001687)
Set type: tissue
Association: protein-tissue associations from automated text-mining of biomedical literature
Measurement: association by text-mining

Genes (20):
DGKB DGKE TREH CLCN1 TNNT1 SLITRK1 LGALS3BP SCN4A MYF5 MCAM PFKM PKLR MYOG HK1 PKM PYGB PYGL TPM1 PYGM TNNT2
